rno-miR-3561-5p
Rattus norvegicus, miRDB v6.0

Method: targets predicted by MirTarget, scored from 50 to 100; a score above 80 is most likely real

Predicted targets, score 80 to 90 (28):
Ablim2, Agmo, Atp2b3, Dcaf10, Dlk2, Dus1l, Evl, Gli1, Homer1, Il11, Krtcap2, Lrp1, Ly49s5, Mapk9, Mgat2, Mmp13, Nsun2, P2ry6, Plekhb1, Ppp1r11, Relch, Rims2, Slc31a2, Slc7a6, Spock1,
Tle1, Tnrc6b, Xpo7

Predicted targets, score 90 to 100 (21):
Fras1 Tbx20 Mob3b Bmper Cops7a Gmpr2 Ano4 Slc41a2 Trmt6 Barx1 Acer1 Fzd1 Fermt1 Ankrd44 Sorl1 Kcnj6 Hsd3b3 Smad3 Elavl1 Ccng2 Arhgap17
